Organism: Macaca mulatta
Source: Gene Ontology annotations
Aspect: biological process
Evidence codes: IEA electronic annotation

Genes annotated directly (3):
- ATRX (ATRX chromatin remodeler): involved in, IEA
- TNKS (tankyrase): involved in, IEA
- TRIR (telomerase RNA component interacting RNase): involved in, IEA

GO term: negative regulation of maintenance of mitotic sister chromatid cohesion, telomeric
Any process that stops, prevents or reduces the frequency, rate or extent of maintenance of mitotic sister chromatid cohesion, telomeric.
Identifier: GO:1904908
Synonyms: down regulation of maintenance of mitotic sister chromatid cohesion, telomeric; down regulation of maintenance of mitotic sister chromatin cohesion at telomere; down regulation of maintenance of sister chromatin cohesion at telomere at mitosis; down regulation of maintenance of telomeric mitotic sister chromatin cohesion; down-regulation of maintenance of mitotic sister chromatid cohesion, telomeric; down-regulation of maintenance of mitotic sister chromatin cohesion at telomere
Parent terms: is a negative regulation of maintenance of mitotic sister chromatid cohesion; is a regulation of maintenance of mitotic sister chromatid cohesion, telomeric
Regulates: negatively regulates maintenance of mitotic sister chromatid cohesion, telomeric
